# R2SP complex

Organism: Homo sapiens
Source: HGNC gene groups

References: PMID:29844425.

Members (4):
- PIH1D2 (PIH1 domain containing 2)
- RUVBL1 (RuvB like AAA ATPase 1)
- RUVBL2 (RuvB like AAA ATPase 2)
- SPAG1 (sperm associated antigen 1)

Identifier: HGNC group 2007
